# photoreceptor outer segment

Organism: Danio rerio
Source: Gene Ontology annotations
Aspect: cellular component
Evidence codes: IBA biological aspect of ancestor; IDA direct assay; IEA electronic annotation

The outer segment of a vertebrate photoreceptor that contains a stack of membrane discs embedded with photoreceptor proteins.

Genes annotated directly (4):
- opn1mw1 (opsin 1 (cone pigments), medium-wave-sensitive, 1): is active in, IBA | located in, IDA PMID:17360570
- opn1sw2 (opsin 1 (cone pigments), short-wave-sensitive 2): is active in, IBA | located in, IDA PMID:17360570; IDA PMID:18492793
- pdca (phosducin a): is active in, IBA | located in, IEA
- rho (rhodopsin): is active in, IBA | located in, IDA PMID:18492793; IEA

Genes annotated directly: located in, IEA (15):
cib2, guca1aa, guca1ab.1, guca1ab.2, impg1a, impg1b, lyar, magi2a, magi2b, ocrl, pcdh15a, pcdh15b, pex6, vcana, wdr19

Genes annotated directly: is active in, IBA (8):
pdcb, opn1mw4, opn1mw2, cngb3.2, tmtopsb, opn1lw2, opn1mw3, opn1lw1

Further genes annotated to more specific terms (4):
gucy2d, pde6a, slc24a4b, spata7

Identifier: GO:0001750
Parent terms: is a cellular anatomical structure; part of photoreceptor cell cilium
Child terms with annotated genes: photoreceptor outer segment membrane (2); photoreceptor disc membrane (1); cone photoreceptor outer segment (2); rod photoreceptor outer segment (1)
